Organism: Homo sapiens
Source: miEAA, miRTarBase mature

microRNAs (57):
hsa-miR-1275, hsa-miR-513c-5p, hsa-miR-6133, hsa-miR-7110-3p, hsa-miR-1304-3p, hsa-miR-6129, hsa-miR-1343-3p, hsa-miR-3074-5p, hsa-miR-942-5p, hsa-miR-4665-5p, hsa-miR-6127, hsa-miR-4778-3p, hsa-miR-939-3p, hsa-miR-429, hsa-miR-141-3p, hsa-miR-4689, hsa-miR-6742-3p, hsa-miR-4510, hsa-miR-765, hsa-miR-6870-5p, hsa-miR-6852-5p, hsa-miR-200b-3p, hsa-miR-1321, hsa-miR-5698, hsa-miR-7111-5p,
hsa-miR-1285-5p, hsa-miR-6873-3p, hsa-miR-200c-3p, hsa-miR-4739, hsa-miR-6515-3p, hsa-miR-7106-5p, hsa-miR-625-5p, hsa-miR-221-3p, hsa-miR-141-5p, hsa-miR-5010-5p, hsa-miR-637, hsa-miR-4525, hsa-miR-1236-3p, hsa-miR-6130, hsa-miR-6833-3p, hsa-miR-6783-3p, hsa-miR-4779, hsa-miR-7152-5p, hsa-miR-6809-3p, hsa-miR-4756-5p, hsa-miR-514b-5p, hsa-miR-6858-5p, hsa-miR-6817-3p, hsa-miR-1249-5p, hsa-miR-4784,
hsa-miR-7-5p, hsa-miR-3150b-3p, hsa-miR-4723-5p, hsa-miR-216a-5p, hsa-miR-4768-5p, hsa-miR-6797-5p, hsa-miR-200a-3p

microRNA set: HOXB5
